# oxygen homeostasis

Organism: Homo sapiens
Source: miEAA, miRPathDB GO Biological process mature

microRNAs (7):
- hsa-miR-6849-5p
- hsa-miR-107
- hsa-miR-3681-5p
- hsa-miR-203a-3p
- hsa-miR-503-3p
- hsa-miR-5681b
- hsa-miR-21-5p
